GO term: early endosome
Species: Mus musculus
Database: Gene Ontology annotations
Description: A membrane-bounded organelle that receives incoming material from primary endocytic vesicles that have been generated by clathrin-dependent and clathrin-independent endocytosis; vesicles fuse with the early endosome to deliver cargo for sorting into recycling or degradation pathways.
Identifier: GO:0005769
Parent terms: is a endosome
Child terms with annotated genes: early endosome membrane (207); early endosome lumen (2); postsynaptic early endosome (5)
Aspect: cellular component
Evidence codes: EXP inferred from experiment; IBA biological aspect of ancestor; IDA direct assay; IEA electronic annotation; ISO sequence orthology; ISS sequence or structural similarity; NAS non-traceable author statement; TAS traceable author statement

Genes annotated directly (137):
- 2610528J11Rik (RIKEN cDNA 2610528J11 gene): located in, EXP PMID:24710541; IEA
- Akt2 (Akt serine/threonine kinase 2): located in, EXP PMID:20189988; IEA
- Als2 (alsin Rho guanine nucleotide exchange factor): located in, ISO; ISS; IEA
- Angptl3 (angiopoietin-like 3): located in, IDA PMID:23918928
- Ank2 (ankyrin 2, brain): located in, EXP PMID:27718357; IEA
- Ankrd27 (ankyrin repeat domain 27): is active in, IBA | located in, ISO; IEA
- Anxa2 (annexin A2): located in, IDA PMID:15078881; IEA
- Aoc3 (amine oxidase, copper containing 3): is active in, IBA | located in, ISO | part of, IEA
- Ap1b1 (adaptor protein complex AP-1, beta 1 subunit): located in, NAS PMID:23247405
- Ap1g1 (adaptor protein complex AP-1, gamma 1 subunit): located in, NAS PMID:23247405
- Ap1m1 (adaptor-related protein complex AP-1, mu subunit 1): located in, NAS PMID:23247405
- Ap1s1 (adaptor protein complex AP-1, sigma 1): located in, NAS PMID:23247405
- Ap1s2 (adaptor-related protein complex 1, sigma 2 subunit): located in, NAS PMID:23247405
- Ap1s3 (adaptor-related protein complex AP-1, sigma 3): located in, NAS PMID:23247405
- Ap3b1 (adaptor-related protein complex 3, beta 1 subunit): located in, NAS PMID:23247405
- Ap3b2 (adaptor-related protein complex 3, beta 2 subunit): located in, NAS PMID:23247405
- Ap3d1 (adaptor-related protein complex 3, delta 1 subunit): located in, NAS PMID:23247405
- Ap3m1 (adaptor-related protein complex 3, mu 1 subunit): located in, NAS PMID:23247405
- Ap3m2 (adaptor-related protein complex 3, mu 2 subunit): located in, NAS PMID:23247405
- Ap3s1 (adaptor-related protein complex 3, sigma 1 subunit): located in, NAS PMID:23247405
- Ap3s2 (adaptor-related protein complex 3, sigma 2 subunit): located in, NAS PMID:23247405
- App (amyloid beta precursor protein): is active in, IBA | located in, IDA PMID:25592972; EXP PMID:26260791; ISS; IEA; 1 more
- Appl1 (adaptor protein, phosphotyrosine interaction, PH domain and leucine zipper containing 1): located in, IDA PMID:21849472; IEA; ISO
- Arap1 (ArfGAP with RhoGAP domain, ankyrin repeat and PH domain 1): located in, IDA PMID:30240610; IEA
- Arrdc4 (arrestin domain containing 4): located in, EXP PMID:19605364; IEA; ISO
- Astn2 (astrotactin 2): located in, EXP PMID:20573900; IEA
- Atf6b (activating transcription factor 6 beta): located in, ISS
- Atp6v0d1 (ATPase, H+ transporting, lysosomal V0 subunit D1): is active in, IBA | located in, IDA (part of macrophage) PMID:9670047
- Atp6v0d2 (ATPase, H+ transporting, lysosomal V0 subunit D2): is active in, IBA | located in, IDA (part of macrophage) PMID:9670047
- Atp9a (ATPase, class II, type 9A): located in, IDA PMID:36604604; IEA; ISO
- Bace1 (beta-site APP cleaving enzyme 1): located in, IDA PMID:25592972; IEA; ISO
- Bloc1s1 (biogenesis of lysosomal organelles complex-1, subunit 1): part of, IDA PMID:16837549
- Cd1d1 (CD1d1 antigen): located in, IDA (part of fibroblast) PMID:11754812
- Cftr (CF transmembrane conductance regulator): located in, ISS; ISO; IEA
- Cln3 (CLN3 lysosomal/endosomal transmembrane protein, battenin): located in, IDA (part of granule cell; part of cerebellum) PMID:15588329; ISS; IEA; ISO
- Coro1a (coronin, actin binding protein 1A): located in, IDA (part of sympathetic neuron) PMID:24270184
- Cxcr4 (C-X-C motif chemokine receptor 4): colocalizes with, ISO | located in, ISS; IEA; ISO
- Derl1 (Der1-like domain family, member 1): located in, IDA PMID:19509052
- Derl2 (Der1-like domain family, member 2): located in, IDA PMID:19509052
- Dtx3l (deltex 3-like, E3 ubiquitin ligase): colocalizes with, IEA; ISO
- Eea1 (early endosome antigen 1): is active in, IBA | located in, IDA PMID:12746448; IDA PMID:14668490; IDA PMID:15078902; IDA (part of granule cell; part of cerebellum) PMID:15588329; 23 more
- Ehd1 (EH-domain containing 1): is active in, IBA | located in, IDA PMID:11389441
- Epha4 (Eph receptor A4): located in, EXP PMID:17143272; IEA
- Eqtn (equatorin, sperm acrosome associated): located in, IDA PMID:16831425
- Fgd2 (FYVE, RhoGEF and PH domain containing 2): located in, IDA PMID:18838382; IEA
- Fkbp15 (FK506 binding protein 15): located in, EXP PMID:16756961; IEA
- Furin (furin, paired basic amino acid cleaving enzyme): located in, TAS PMID:12360192
- Fzd5 (frizzled class receptor 5): colocalizes with, IDA PMID:16890161
- Gpr107 (G protein-coupled receptor 107): located in, IDA PMID:24849652
- H2-Ab1 (histocompatibility 2, class II antigen A, beta 1): located in, IDA PMID:11854359
- Havcr2 (hepatitis A virus cellular receptor 2): located in, IDA PMID:22842346
- Hmgb1 (high mobility group box 1): located in, IDA PMID:19890330
- Hps3 (HPS3, biogenesis of lysosomal organelles complex 2 subunit 1): located in, NAS PMID:23247405
- Hps5 (HPS5, biogenesis of lysosomal organelles complex 2 subunit 2): located in, NAS PMID:23247405
- Hps6 (HPS6, biogenesis of lysosomal organelles complex 2 subunit 3): located in, NAS PMID:23247405
- Hyal3 (hyaluronoglucosaminidase 3): located in, IDA PMID:18234732; IEA
- Ifitm1 (interferon induced transmembrane protein 1): located in, ISO PMID:25738301
- Inpp5f (inositol polyphosphate-5-phosphatase F): is active in, IBA | located in, IDA PMID:25869668; IEA; ISO
- Itch (itchy, E3 ubiquitin protein ligase): colocalizes with, IEA; ISO
- Kcnq1 (potassium voltage-gated channel, subfamily Q, member 1): colocalizes with, ISS; ISO | located in, ISS; IEA; ISO
- Kdr (kinase insert domain protein receptor): located in, IDA PMID:20660291; IDA (part of endothelial cell of artery) PMID:23639442; IEA
- Kifc1 (kinesin family member C1): located in, EXP PMID:16638812; EXP PMID:17360972; IEA
- Ldlr (low density lipoprotein receptor): is active in, IBA | located in, IDA PMID:11092755; IDA PMID:26965651; ISS; IEA; 1 more
- Ldlrap1 (low density lipoprotein receptor adaptor protein 1): is active in, IBA | located in, IDA PMID:12746448; IEA; ISO
- Lipg (lipase G, endothelial type): located in, IEA; ISO PMID:23918928
- Lrp6 (low density lipoprotein receptor-related protein 6): colocalizes with, ISO | located in, IDA (part of B cell) PMID:18948618; IEA
- Map2k1 (mitogen-activated protein kinase kinase 1): located in, TAS PMID:19565474; IEA
- Map2k2 (mitogen-activated protein kinase kinase 2): located in, TAS PMID:19565474; IEA
- Mapk1 (mitogen-activated protein kinase 1): located in, TAS PMID:19565474; IEA
- Mapk3 (mitogen-activated protein kinase 3): located in, TAS PMID:19565474; IEA
- Mapkap1 (mitogen-activated protein kinase associated protein 1): is active in, ISS; IEA; ISO
- Mgrn1 (mahogunin, ring finger 1): is active in, IBA | located in, EXP PMID:19524515; IEA; ISO
- Mib2 (mindbomb E3 ubiquitin protein ligase 2): located in, IDA PMID:15824097
- Mmgt1 (membrane magnesium transporter 1): located in, IDA PMID:18057121
- Mmgt2 (membrane magnesium transporter 2): located in, IDA PMID:18057121
- Myo5a (myosin VA): colocalizes with, ISO
- Napepld (N-acyl phosphatidylethanolamine phospholipase D): located in, ISS
- Neurl1b (neuralized E3 ubiquitin protein ligase 1B): is active in, IBA | located in, IDA PMID:17003037
- Nipa1 (non imprinted in Prader-Willi/Angelman syndrome 1 homolog (human)): located in, IDA PMID:17166836; IEA
- Nipa2 (non imprinted in Prader-Willi/Angelman syndrome 2 homolog (human)): located in, IDA PMID:18667602; IEA
- Noc4l (NOC4 like): located in, IDA PMID:34675215; IEA
- Nrp1 (neuropilin 1): located in, IDA (part of endothelial cell of artery) PMID:23639442
- Nsg1 (neuron specific gene family member 1): is active in, IBA | located in, ISO; IEA
- Nsg2 (neuron specific gene family member 2): is active in, IBA | located in, ISS; ISO
- Ntrk1 (neurotrophic tyrosine kinase, receptor, type 1): located in, IDA (part of sympathetic neuron) PMID:24270184; IDA PMID:24760869; ISS; ISO; 1 more
- Ntrk2 (neurotrophic tyrosine kinase, receptor, type 2): located in, IDA PMID:21849472
- Numb (NUMB endocytic adaptor protein): located in, IDA PMID:11782429
- Pld4 (phospholipase D family member 4): located in, IDA PMID:22102906; IEA
- Plekhf2 (pleckstrin homology and FYVE domain containing 2): is active in, IBA | located in, IEA
- Ptp4a1 (protein tyrosine phosphatase 4a1): located in, EXP PMID:10747914; IEA; ISO
- Ptpn1 (protein tyrosine phosphatase, non-receptor type 1): is active in, IBA | located in, IDA (part of endothelial cell of artery) PMID:23639442; ISS; IEA; ISO
- Rab11fip5 (RAB11 family interacting protein 5 (class I)): is active in, IBA | located in, IDA PMID:19335615
- Rab14 (RAB14, member RAS oncogene family): is active in, IBA | located in, ISO
- Rab22a (RAB22A, member RAS oncogene family): is active in, IBA | located in, EXP PMID:19759177; EXP PMID:27718357; IEA; ISO
- Rab34 (RAB34, member RAS oncogene family): located in, IDA PMID:12446704
- Rab5a (RAB5A, member RAS oncogene family): is active in, IBA | located in, IDA PMID:11092755; IDA PMID:12446704; IDA PMID:14668490; IDA PMID:17716972; 15 more
- Rabgap1l (RAB GTPase activating protein 1-like): located in, EXP PMID:27718357; IEA; ISO PMID:16923123
- Rhob (ras homolog family member B): located in, IDA PMID:17623777
- Rhod (ras homolog family member D): located in, EXP PMID:24102721; IEA; ISO
- Rusc1 (RUN and SH3 domain containing 1): located in, IDA PMID:22404429; IEA
- Samd9l (sterile alpha motif domain containing 9-like): located in, IDA PMID:24029230; IEA
- Sh3gl2 (SH3-domain GRB2-like 2): located in, IDA PMID:21849472; IEA
- Slc11a2 (solute carrier family 11 (proton-coupled divalent metal ion transporters), member 2): located in, IDA PMID:12724326; IEA; ISO
- Slc35d3 (solute carrier family 35, member D3): is active in, ISO PMID:22611153 | located in, IDA PMID:24550737
- Slc9a6 (solute carrier family 9 (sodium/hydrogen exchanger), member 6): located in, IDA PMID:24035762
- Snx1 (sorting nexin 1): located in, IDA PMID:19549681; ISO; IEA
- Snx27 (sorting nexin family member 27): is active in, IBA | located in, ISO; IEA
- Snx3 (sorting nexin 3): located in, EXP PMID:23416069; IDA PMID:33214242; ISS; IEA; 1 more
- Snx30 (sorting nexin family member 30): is active in, ISS; IBA; IEA; ISO
- Snx4 (sorting nexin 4): is active in, ISS; IEA; ISO | located in, ISS; IEA
- Snx7 (sorting nexin 7): is active in, ISS; IBA; ISO
- St8sia2 (ST8 alpha-N-acetyl-neuraminide alpha-2,8-sialyltransferase 2): located in, IDA PMID:23303939
- Tbc1d16 (TBC1 domain family, member 16): is active in, IBA | located in, ISS; ISO
- Tfrc (transferrin receptor): located in, IDA (part of microglial cell) PMID:26432893; IDA (part of macrophage) PMID:26432893
- Ticam1 (TIR domain containing adaptor molecule 1): is active in, IEA; ISO
- Ticam2 (TIR domain containing adaptor molecule 2): located in, EXP PMID:18297073; ISS; IEA; ISO
- Tlr3 (toll-like receptor 3): is active in, IEA; ISO | located in, ISS; IEA; ISO
- Tmem108 (transmembrane protein 108): is active in, IBA | located in, IDA PMID:21849472; IEA
- Tpd52l1 (tumor protein D52-like 1): located in, ISO PMID:12376003
- Trf (transferrin): is active in, IBA | located in, IDA PMID:23416069; IDA PMID:24035762; IEA; ISO
- Trio (triple functional domain (PTPRF interacting)): located in, EXP PMID:16943433; IEA
- Vamp3 (vesicle-associated membrane protein 3): located in, IDA PMID:20847273
- Vamp8 (vesicle-associated membrane protein 8): located in, TAS PMID:9878266; IEA
- Vps11 (VPS11, CORVET/HOPS core subunit): colocalizes with, ISO | located in, IDA PMID:14668490; IEA
- Vps16 (VSP16 CORVET/HOPS core subunit): located in, IDA PMID:14668490; EXP PMID:21411634; ISS; IEA; 1 more
- Vps18 (VPS18 CORVET/HOPS core subunit): located in, IDA PMID:14668490; ISS; IEA; ISO
- Vps26a (VPS26 retromer complex component A): located in, EXP PMID:18088321; IDA PMID:21920005; IEA; ISO
- Vps26b (VPS26 retromer complex component B): located in, IDA PMID:21920005; IEA
- Vps41 (VPS41 HOPS complex subunit): located in, IDA PMID:14668490
- Wasf2 (WASP family, member 2): located in, IDA PMID:12446704
- Washc1 (WASH complex subunit 1): is active in, IBA | located in, IDA PMID:19922875; IDA PMID:27390154; IEA; ISS; 1 more
- Washc2 (WASH complex subunit 2): is active in, IBA | located in, ISS; ISO
- Wdfy1 (WD repeat and FYVE domain containing 1): is active in, IBA | located in, IDA PMID:25736436; ISS; IEA; ISO
- Wdfy2 (WD repeat and FYVE domain containing 2): is active in, IBA | located in, EXP PMID:20189988; ISS; IEA; ISO
- Wdfy4 (WD repeat and FYVE domain containing 4): located in, EXP PMID:30409884; IEA
- Wipf3 (WAS/WASL interacting protein family, member 3): is active in, IBA | located in, IEA
- Zfyve26 (zinc finger, FYVE domain containing 26): located in, IEA; ISO PMID:25365221

Genes annotated directly: located in, IEA; ISO (35):
- Ankfy1 (ankyrin repeat and FYVE domain containing 1)
- Dbnl (drebrin-like)
- Dner (delta/notch-like EGF repeat containing)
- Ecpas (Ecm29 proteasome adaptor and scaffold)
- F2r (coagulation factor II thrombin receptor)
- F2rl1 (F2R like trypsin receptor 1)
- Flot1 (flotillin 1)
- Hfe (homeostatic iron regulator)
- Hspd1 (heat shock protein 1 (chaperonin))
- Igf2r (insulin-like growth factor 2 receptor)
- Lmtk2 (lemur tyrosine kinase 2)
- Mme (membrane metallo endopeptidase)
- Mvb12b (multivesicular body subunit 12B)
- Myo1b (myosin IB)
- Nf2 (neurofibromin 2)
- Nme1 (NME/NM23 nucleoside diphosphate kinase 1)
- Nox1 (NADPH oxidase 1)
- Phb1 (prohibitin 1)
- Rab38 (RAB38, member RAS oncogene family)
- Rabgef1 (RAB guanine nucleotide exchange factor (GEF) 1)
- Slc30a10 (solute carrier family 30, member 10)
- Slc9a9 (solute carrier family 9 (sodium/hydrogen exchanger), member 9)
- Snx12 (sorting nexin 12)
- Snx5 (sorting nexin 5)
- Sort1 (sortilin 1)
- Stx8 (syntaxin 8)
- Tsg101 (tumor susceptibility gene 101)
- Vipas39 (VPS33B interacting protein, apical-basolateral polarity regulator, spe-39 homolog)
- Vps28 (vacuolar protein sorting 28)
- Vps33a (VPS33A CORVET/HOPS core subunit)
- Vps33b (vacuolar protein sorting 33B)
- Vps35 (VPS35 retromer complex component)
- Washc4 (WASH complex subunit 4)
- Wls (wntless WNT ligand secretion mediator)
- Zfyve16 (zinc finger, FYVE domain containing 16)

Genes annotated directly: is active in, IBA (15):
- Siglec1 (sialic acid binding Ig-like lectin 1, sialoadhesin)
- Neurl3 (neuralized E3 ubiquitin protein ligase 3)
- Ehd3 (EH-domain containing 3)
- Ltf (lactotransferrin)
- Snx31 (sorting nexin 31)
- Plekhf1 (pleckstrin homology and FYVE domain containing 1)
- Rab21 (RAB21, member RAS oncogene family)
- Rab5b (RAB5B, member RAS oncogene family)
- Ehd4 (EH-domain containing 4)
- Rab20 (RAB20, member RAS oncogene family)
- Rcsd1 (RCSD domain containing 1)
- Rab5c (RAB5C, member RAS oncogene family)
- Inhca (inhibitor of carbonic anhydrase)
- Ehd2 (EH-domain containing 2)
- Meltf (melanotransferrin)

Genes annotated directly: located in, ISS; ISO (5):
Kif16b, Epha3, Laptm4b, Cntnap2, Clcn3

Genes annotated directly: located in, ISO (49):
Psen2, H2-K1, Vcam1, P2ry2, Slc5a1, Rab32, H2-Q2, Slc5a7, Aqp2, Rnd2, Rab29, Slc17a6, Trak2, Gria1, H2-Q8, Snx6, Slc9a3, H2-L, Stx7, Aph1a, H2-Q1, Stx6, H2-D1, H2-Q10, Siah1b,
Nae1, Rapgef1, Gja1, Nucb1, H2-Q7, Serpinb1b, H2-Q6, Has3, Dnajc13, Sh3gl3, Apoe, H2-Q4, Picalm, Dysf, Uts2r, H2-T23, Lipc, Lamp3, Serpinb1c, Cln6, Cacfd1, Gzmb, Ece1, Sh3glb1

Genes annotated directly: located in, ISO; IEA (16):
- Htt (huntingtin)
- Siah2 (siah E3 ubiquitin protein ligase 2)
- Ncstn (nicastrin)
- Cacng7 (calcium channel, voltage-dependent, gamma subunit 7)
- Gga3 (golgi associated, gamma adaptin ear containing, ARF binding protein 3)
- Chmp3 (charged multivesicular body protein 3)
- Eps15 (EGFR pathway substrate 15)
- Ret (ret proto-oncogene)
- Vps4a (vacuolar protein sorting 4A)
- Mlc1 (megalencephalic leukoencephalopathy with subcortical cysts 1 homolog (human))
- Usp8 (ubiquitin specific peptidase 8)
- Rap1gap (Rap1 GTPase-activating protein)
- Arf6 (ARF GTPase 6)
- Siah1a (siah E3 ubiquitin protein ligase 1A)
- Tmem127 (transmembrane protein 127)
- Lrp1 (low density lipoprotein receptor-related protein 1)

Genes annotated directly: is active in, IBA | located in, IEA; ISO (6):
- Rps6kc1 (ribosomal protein S6 kinase C1)
- Rubcn (RUN domain and cysteine-rich domain containing, Beclin 1-interacting protein)
- Cd22 (CD22 antigen)
- Snx13 (sorting nexin 13)
- Hgs (HGF-regulated tyrosine kinase substrate)
- Vps8 (VPS8 CORVET complex subunit)

Genes annotated directly: located in, ISS; IEA (8):
Ccdc93, Trim27, Hap1, Tlr4, Gatd1, Anxa1, Tbck, Myo1d

Genes annotated directly: located in, ISS; IEA; ISO (49):
Rin3, Rabep2, Tbc1d2b, Rab1a, Gper1, Atp11b, Sorl1, Rbsn, Ager, Ferry3, Psen1, Ccdc158, Ocrl, Tm9sf4, Ackr2, Trak1, Bltp3b, Arrdc3, Ankrd13b, Uvrag, Tgfbrap1, Tmem230, D130043K22Rik, Ptpn23, Commd1,
Apbb2, Pcsk9, Apoa5, Adrb1, Tacr1, Rap1a, Ackr3, Gga1, Atp11a, Cryzl1, Prdx3, Snx32, Chmp1a, Washc5, Steap2, Trim3, Rasef, Plpp2, Tom1, Stambp, Serpinb1a, Tollip, Erbb2, Ap4m1

Genes annotated directly: located in, IEA (19):
Cd300ld3, Ptp4a3, Cytip, Ptp4a2, Ackr1, Pacsin2, Ackr4, Kifc5b, Sgk3, Rnf11, Ccdc154, Nisch, Rasgef1b, Rabep1, Magel2, Rftn1, Washc3, Fgd5, Zfyve9

Genes annotated directly: is active in, IBA | located in, ISS; IEA; ISO (10):
- F8a (factor 8-associated gene A)
- Snx17 (sorting nexin 17)
- Rab31 (RAB31, member RAS oncogene family)
- Snx16 (sorting nexin 16)
- Pheta2 (PH domain containing endocytic trafficking adaptor 2)
- Pheta1 (PH domain containing endocytic trafficking adaptor 1)
- Parm1 (prostate androgen-regulated mucin-like protein 1)
- Usp10 (ubiquitin specific peptidase 10)
- Ppp1r21 (protein phosphatase 1, regulatory subunit 21)
- Entr1 (endosome associated trafficking regulator 1)

Shown not to apply (3):
- Rab17 (RAB17, member RAS oncogene family): located in, IDA PMID:21291502
- Slc2a13 (solute carrier family 2 (facilitated glucose transporter), member 13): located in, IDA PMID:14749729
- Trappc9 (trafficking protein particle complex 9): located in, IDA PMID:20004763

Complexes and other annotated entities (9):
- Prolow-density lipoprotein receptor-related protein 1 complex: located in, NAS PMID:26005850
- Ubiquitous AP-3 Adaptor complex, sigma3a variant: located in, NAS PMID:23247405
- Ubiquitous AP-1 Adaptor complex, sigma1b variant: located in, NAS PMID:23247405
- Neuronal AP-3 Adaptor complex, sigma3a variant: located in, NAS PMID:23247405
- BLOC-2 complex: located in, NAS PMID:23247405
- Ubiquitous AP-3 Adaptor complex, sigma3b variant: located in, NAS PMID:23247405
- Ubiquitous AP-1 Adaptor complex, sigma1c variant: located in, NAS PMID:23247405
- Ubiquitous AP-1 Adaptor complex, sigma1a variant: located in, NAS PMID:23247405
- Neuronal AP-3 Adaptor complex, sigma3b variant: located in, NAS PMID:23247405

Further genes annotated to more specific terms (113):
Rufy1 Zfyve28 H2-M10.1 Kir3dl1 Clip3 Sh3gl1 Rep15 Mcoln3 Snx21 Osbpl6 Litaf Ctss Stx12 Arc Pld3 Stam2 Pml Or51e2 Fcmr Abca7 Marchf8 Dop1b Clcn4 Clvs1 Rnft1
Ifitm3 Gripap1 Wdr81 Cdc50a Mtmr2 Gpr65 Clvs2 Kcnh1 Slc31a1 H2-M3 Tmem63a Steap4 Snx2 Wdr91 Tmem184a Mr1 Rab4a Ephb1 Tmem207 Tmem163 Inpp5b Dagla Vps13b Pikfyve Pi4k2a
Atp7a Kir3dl2 Snx8 Appl2 Snx20 Gga2 Ifitm7 Stam H2-M10.4 Neu3 Mtmr4 Rac1 Snx19 Slc1a1 Atp11c Atp13a3 Lamp5 Ldlrad4 Pmepa1 H2-M10.2 Rcc2 Ifitm6 Hsd17b6 Epha8 Llgl1
Tecpr1 Wipi1 Rab44 Ifitm2 Cd274 Cmtm6 Pla2g4b Marchf3 Vti1b Sphk1 Clec10a H2-M2 Marchf1 Atp13a4 Pla2g4e Abcb6 Arl8b Tpcn1 Mon2 Tmem72 Mgl2 Tmem63b Ubxn6 Entrep1 Sorcs2
Rab4b Syndig1 Slc15a4 Tmem9b Egfr Inpp4a Tlr9 Gpnmb Pdlim4 Pi4k2b Zmpste24 Slc39a14 Bok
